Mesenchymal cell, Kidney, Renal Clear Cell Carcinoma
Homo sapiens, CellMarker 2.0

Cell Ontology: CL:0008019
Papers: MBOAT7-driven phosphatidylinositol remodeling promotes the progression of clear cell renal carcinoma. Molecular metabolism 2020 (PMID 32180553)
Tissue: Kidney
Condition: Renal Clear Cell Carcinoma

Marker genes (3):
- ACTA4: experiment (PMID 32180553)
- SNAI1 (snail family transcriptional repressor 1): reported as SNAIL; experiment (PMID 32180553)
- ZEB1 (zinc finger E-box binding homeobox 1): experiment (PMID 32180553)
